SJSA-1
Homo sapiens, Harmonizome dataset COSMIC Cell Line Gene CNV Profiles

Set type: cell line
Association: gene-cell line associations by copy number variation of gene across cell lines
Measurement: copy number variation by microarray

High copy number (119):
USP15 RBM19 TFDP1 WASHC4 LUM APPL2 EPYC KERA UBE3B LINC00552 GRK1 CUX2 RIMBP2 CCER1 KCTD10 TMEM255B ATP4B ZNF605 SELPLG ARHGEF7 ANKRD10 PRECSIT TEX29 CORO1C ING1
LTA4H BRI3BP TMEM119 HAL KRT1 KRT77 KRT76 MIR548AS BIVM KRT79 SLC10A2 KRT3 KRT4 NAXD CARS2 ERCC5 METTL21EP BIVM-ERCC5 RAB20 POGLUT2 TEX30 RPSAP52 LRTM3 OR10AD1 COL4A2-AS1
MIR623 MYO16 MYO16-AS1 FKSG29 ASB8 PFKM MIR4306 HMGA2 SENP1 INHBC UGGT2 TM9SF2 GLI1 ARHGAP9 INHBE MARS1 IRS2 MBD6 DDIT3 GPC5-AS1 SLC35E3 ATP23 DCTN2 LOC100506844 CPM
MDM2 LOC100130075 CTDSP2 EEF1AKMT3 MIR26A2 CYP27B1 MARCHF9 AVIL TSFM PIP4K2C METTL1 DTX3 CDK4 AGAP2-AS1 B4GALNT1 AGAP2 SLC26A10P ARHGEF25 TSPAN31 GPC5 SLIT2 MIR218-1 SLIT2-IT1 RAB28 PCCA
ZIC5 ZIC2 MIR4509-1 DOCK9 GPR183 UBAC2 NALF1 UBAC2-AS1 GPR18 COL4A2 SLC15A1 MIR548AN CLYBL SPRY2 HS6ST3 R3HDM2 GPC6 KIF5A OS9

Low copy number (8):
NLGN3, IL2RG, MED12, CXorf65, OR2T11, OR2T10, CFHR3, CFHR1
